# Tox (thymocyte selection-associated high mobility group box)

Organism: Mus musculus
Source: TransmiR v3, ChIP-seq

Level 1: binding at a predicted promoter (3):
mmu-mir-101c, mmu-mir-6236, mmu-mir-7227

Level 2: binding at a promoter supported by high-throughput data (8):
- mmu-mir-5618
- mmu-mir-5710
- mmu-mir-6418
- mmu-mir-6898
- mmu-mir-6979
- mmu-mir-7026
- mmu-mir-7090
- mmu-mir-8092
